Relations of Homo sapiens RPRD1B in MSigDB transcription factor motif sets, through Pathway Commons

RPRD1B has its expression controlled by HNF4A; LEF1; MAZ; NR2F2; PITX2; PPARA; PPARG; YY1.